# acetyl-CoA transmembrane transporter activity

Organism: Schizosaccharomyces pombe
Source: Gene Ontology annotations
Aspect: molecular function
Evidence codes: IBA biological aspect of ancestor; IEA electronic annotation

Enables the transfer of acetyl-CoA from one side of a membrane to the other. Acetyl-CoA is a derivative of coenzyme A in which the sulfhydryl group is acetylated; it is a metabolite derived from several pathways (e.g. glycolysis, fatty acid oxidation, amino-acid catabolism) and is further metabolized by the tricarboxylic acid cycle. It is a key intermediate in lipid and terpenoid biosynthesis.

Genes annotated directly (1):
- SPOM_SPBC21B10.09 (acetyl-CoA transporter): enables, IEA; IBA

Identifier: GO:0008521
Parent terms: is a organophosphate ester transmembrane transporter activity; is a nucleobase-containing compound transmembrane transporter activity; is a sulfur compound transmembrane transporter activity
